centromedian nucleus
Mus musculus, Enrichr library Allen Brain Atlas

Set type: genes expressed above or below the brain average in a brain structure
Resource: http://www.brain-map.org/

Up-regulated or higher (300):
Chst10, Oxr1, Ctnnb1, Gcat, Pcsk9, Chst8, Cacng4, Akap7, Ifnb1, Dync1li1, Nanos1, Ogg1, Slc17a8, Atf5, Eml1, Rbm27, Nfatc1, Zfp804a, C7ORF62, Gpr153, Ptpn3, Stx3, Clmn, Gbx1, Epha1,
Rgs16, Timp3, C9ORF142, Chrnb2, Cdkl5, Fzd7, Nt5dc3, Mon1b, Cyld, Slc23a2, Ccl4, Far2, Arhgap6, Nrip3, Gss, Cbln4, C17ORF70, Postn, Ppp4r4, Ggps1, Kcna4, Tdrd7, Tecta, Gtf2ird1, Akr1e1,
Mark4, Adra2b, Pdp1, Stxbp6, Hrh3, Amotl1, Nphs1, Axin2, Rab3c, Vps72, Rusc2, Myo1b, Marco, Kcnip4, Tox, Syt9, Lef1, Ankrd34c, Gpr4, Slc1a2, Igfbp7, LHFP, Ccdc136, Agr3, Prkch,
Tbck, Fam20c, Zfp423, Cit, Itm2b, Plekhg1, Pde7b, Retreg1, Laptm5, LOC102288414, Adamts12, Adamtsl2, Tlk2, Pamr1, Afap1, Creg1, Trps1, Gabbr2, Gpc1, Sh3d19, Abhd12b, Mrps28, Camk2d, Kif9, Blvrb,
Tmem8b, Ldhd, Gabra3, Atg4a, Prkg2, C2ORF88, Cacnb2, Ucp2, Sntb1, Cenpk, Mettl8, Pck2, Traf5, Evl, Alk, Procr, Neurl2, Esyt2, Mitf, Or13a1, Shisal1, Irag1, Lypd6, Polk, Cacna1g,
Kcnj12, Stard10, Npff, Stard6, Ttc19, Igfbp5, Rbfox1, Erp44, Hjv, Snx29, Xylt2, C1ORF95, Col25a1, Ntng1, Slc39a8, Tmem150c, Rac2, Nrxn1, Bmal1, Shc1, Atp11a, Lrrc8b, Gpr12, Rora, Ubr7,
Rest, Stmn4, Tm4sf20, Inpp4b, Mcub, Galk2, Lrtm2, Setbp1, Flnb, Nkd1, Rreb1, Pglyrp3, Pgk2, Phka2, Calb1, Sdk2, Grm4, Pyy, Lbx1, Shc3, Snupn, Slitrk6, Adarb1, Spock3, Arhgef5,
Tekt5, Srgap1, Cntn4, Trpm2, Vangl1, Cpne7, Necab1, Gbx2, ACSM2A, Prox1, Gsto2, C17ORF98, Pmvk, Kcnc2, Rims2, Thsd7b, Avpi1, Tcf7l2, Ctla4, Zmat4, Avp, Ybey, Tox3, Hemgn, Lrrtm1,
Septin10, Gsc, Bloc1s1, Scgb1a1, Egr4, Runx1, Pkmyt1, Zfp639, L1cam, Nin, Fem1c, Traf4, Dkk2, Cnn2, Pakap, Endou, Ptpn4, Shisa9, Ddhd1, Capsl, Ctnnd1, Adgra1, Ppp1r16a, Il12a, Fign,
Col12a1, Ptp4a3, Meig1, Zbtb10, Chrna4, Sox2, Grm7, Osbpl3, Mthfr, Sh3kbp1, Unc80, Samd5, Pappa2, Oprm1, AIM1, Ddah1, Pou5f2, Fryl, Cacna1c, Scai, Dpysl5, Syt8, Tent5d, Gckr, Anapc7,
Agfg1, Mgat5b, Inpp5a, Ets1, C2ORF72, Cyb561d1, Grid2ip, Crb1, Fcgr2b, Slc29a1, Cr1l, Zdhhc22, Rims3, Arl3, Map3k14, Prkcd, Scarb1, Spg7, Ankrd6, Zfp428, Tln2, Trpm6, Ramp3, Gjb3, Fgd3,
Pik3c3, Abhd16b, Rhoc, Gpat2, Tmem236, Igsf5, Fah, Mical2, Tnnt1, Gusb, C4ORF50, Gabra4, Grm1, Rorb, Tgfb1, Ilk, Sub1, Osbpl5, Ubqlnl, Rasl11a, Snx31, Maob, Ero1b, Notch4, Plcb4

Down-regulated or lower (300):
Abhd16a, Acp3, Adam11, Adcy3, Adra1a, Adra2a, Afdn, Aff4, Alkbh5, Ankrd9, Apoa4, Apob, Apobec2, Apol8, Arhgap15, Art1, Arv1, Atpaf1, Azgp1, B9d2, Batf2, Bcl7b, Bid, Bola3, Bub1,
C11ORF84, C12ORF43, C1ORF233, C1qbp, C2ORF80, C7ORF34, C8ORF33, Cabp7, Camk2g, Camp, Cby2, Ccdc106, Ccdc126, Cd22, Cd3e, Cd8a, Cdc45, Cdh26, Cdk2ap1, Cfap57, Chst15, Clip4, Col6a1, Cox17, Creld2,
Cygb, Dcaf17, Dcp2, Dcun1d4, Dele1, Dhrs7, Dio3, Dlgap2, Dnajb14, Dnajc12, Doc2a, Gpt, Dpf2, Dpm2, Dpysl4, Dqx1, Dtx3l, Dusp29, Elmod1, Entpd6, Erap1, Erlin2, Erp27, F13b, Fam78a,
Fam98a, Fbxw5, Flnc, Frg1, Fundc1, Fut1, Gad1, Galnt11, Gcgr, Gdpd1, Gga2, Ghsr, Glis2, Gpr85, Gpx6, Heyl, HLA-A, Hmcn1, Hmox1, Hnf1b, Hnrnph2, Hoga1, Hpcal1, Hpn, Hspa14,
Hspb2, Htra1, Igf2bp3, Igsf3, Ikzf5, Inpp5f, Insm2, Itih1, Jak1, Kcna7, Kcnc4, Kcnip1, Kcnv2, Kifc1, Kpna7, Krt7, L3mbtl4, Lefty1, Lgi2, Lgsn, Lin28a, Lman1, Lrrc58, Lrrc66, Lsm4,
Lxn, Lysmd2, Lyst, Lztfl1, Manea, Mapk14, Mapre1, Mblac2, Me3, Mfap1a, MGC50722, Mlc1, Mlec, Mms22l, Mppe1, Mrpl24, Mrps6, Mst1r, Ncr1, Ndst4, Ndufa3, Ndufa8, Nfxl1, Nufip2, Numa1,
Oaz2, Omd, OR11L1, Or51a7, Otud6b, Papola, Parm1, Pawr, Penk, Pfkfb3, Phlda2, Phospho1, Pin4, Pkig, Plaat3, Plcz1, Pnkd, Pofut1, Pofut4, Prelid3a, Prickle3, Rax, Prmt9, Psenen, Pskh1,
Psmd10, Ptpre, Pxn, Pycr3, Rad17, Rapgef4, Rasa3, Rasgef1c, Rassf1, Rc3h1, Rcan1, REN, Rfk, Rhoq, Rnf144b, Rnf157, Rorc, Rps20, Rptor, Rragb, Ryr2, Samd4, Samd4b, Scamp2, Scamp3,
Scg3, Scrg1, Sdcbp, Sf3b3, Sf3b4, Sftpa1, Sfxn4, Shroom2, Sigmar1, Sirt6, Skic3, Slc19a2, Slc1a4, Slc26a6, Slc27a2, Slc28a2, Slc32a1, Slc35b2, Slc45a3, Slc6a15, Slc7a14, Slc7a2, Slc9a6, Smarcal1, Smarcc1,
Smarce1, Snrnp27, Snx17, Soat2, Socs5, Sox6, Spef2, Spns2, Spty2d1, Srgap3, Srp14, Ssbp2, Stat5b, Stc2, Sv2c, Svip, Syde1, Syn3, Sytl1, Tab1, Tbc1d30, Tbx19, Tex12, Tex2, Tfap2b,
Thbs1, Thoc2, Tigd5, Tmeff1, Tmem135, Tmem140, Tmem147, Tmem14c, Tmem151b, Tmem218, Tmem231, Tmem37, Tmem43, Tmem65, Tnfaip8l2, Tnfrsf12a, Tnk2, Tnks2, Tomm70a, Tor1b, Tpbg, Tpp1, Tspo2, Tulp4, Txnl4a,
Uba1, Ubash3b, Ube2v1, Ube3b, Ufm1, Ugp2, Unc5a, Ush1c, Uts2r, Vdr, Vgll4, Wdr18, Wdr27, Wdr62, Wdr73, Ypel5, Zbtb25, Zc3hav1, Zc3hc1, Zfand2b, Zfp24, Zfyve9, Zik1, Zmpste24, Zng1
